segmentation
Drosophila melanogaster, Gene Ontology annotations

The regionalization process that divides an organism or part of an organism into a series of semi-repetitive parts, or segments, often arranged along a longitudinal axis.

Identifier: GO:0035282
Parent terms: is a regionalization
Child terms with annotated genes: blastoderm segmentation (186); segment specification (36); central nervous system segmentation (5); brain segmentation (5); appendage segmentation (23); trunk segmentation (15)
Aspect: biological process
Evidence codes: IEA electronic annotation; IGI genetic interaction; IMP mutant phenotype

Genes annotated directly (11):
- Acsl (Acyl-CoA synthetase long-chain): involved in, IMP PMID:21385576
- aub (aubergine): involved in, IGI with nanos PMID:20937269
- brat (brain tumor): involved in, IMP PMID:17055983
- ftz (fushi tarazu): involved in, IMP PMID:15823536
- Gug (Grunge): involved in, IMP PMID:11792320
- Hakai (hakai): involved in, IMP PMID:19682089
- hth (homothorax): involved in, IMP PMID:16778079
- N (Notch): involved in, IEA
- nanos (nanos): involved in, IMP PMID:20937269
- osk (oskar): involved in, IMP PMID:25938537; IMP PMID:3093084
- rump (rumpelstiltskin): involved in, IGI with nanos PMID:20937269

Further genes annotated to more specific terms (216):
Abd-B, AGO1, AGO2, Antp, ap, Apc, Apc2, aPKC, apt, arm, armi, arr, Axn, baz, bcd, bowl, bru1, btd, btz, Bx, cad, Caf1-55, caly, capu, Cdk4,
Cdk8, CG7483, Chc, Chi, chic, ci, cic, clos, cnc, cni, cnk, Cow, crm, croc, CSN5, csul, csw, CTCF, cuff, CycC, D, dally, dan, danr, dany,
DCP1, DCP2, Dcr-1, DCTN2-p50, Delta, Dfd, Dg, didum, disp, dlg1, dlp, Doa, dome, dos, drm, dsh, Dsor1, Dsp1, dve, dysf, Egfr, egl, ems, en, eve,
exu, fj, fng, frc, fs(1)h, fs(1)K10, fs(1)M3, fs(1)N, fu, fz, fz2, gcm, Ge-1, glo, Grip128, Grip75, grk, gsb, gsb-n, gt, gus, hb, HDAC1, hh, hop,
Hrb27C, hry, Hsp83, ihog, IKKepsilon, jing, Kdm2, Khc, kis, kn, kni, Kots, Kr, ksr, kto, l(2)gl, lab, lgs, lic, lilli, lost, lsn, Mad, mael, mago,
MED31, Mer, Mgat1, mir-184, mira, Mkrn1, Moe, mon2, msps, nkd, oc, odd, orb, osa, ovo, pan, papi, par-1, Pat1, pb, Pc, Pka-C1, pnr, prd, psq,
pum, pygo, qin, Rab6, Raf, Ras85D, RasGAP1, rasp, Rbsn-5, rdx, rl, rt, run, sax, scrib, SelG, Ser, sfl, sgg, sgl, Shc, shg, skd, slp1, SmD3,
smg, smo, sob, SoxN, spen, spir, spn-E, spn-F, sqd, sqh, Sry-delta, ss, stan, Stat92E, stau, Su(dx), swa, tej, TfAP-2, tgo, tio, tll, Tm1, tor, trk,
tsh, tsl, tsr, tsu, tud, Ubx, upd1, upd2, vas, vls, Vps25, Vps36, vvl, wg, wls, wol
